Organism: Homo sapiens
Source: GenCC gene-disease validity submissions

Genes (1):
- MYH7 (myosin heavy chain 7): strong (autosomal dominant, Ambry Genetics); definitive (autosomal dominant, ClinGen) PMID:14520662 PMID:15322983; strong (autosomal dominant, Labcorp Genetics (formerly Invitae)) PMID:16103042 PMID:19336582; supportive (autosomal dominant, Orphanet) PMID:20301606

Disease: MYH7-related skeletal myopathy
Identifier: MONDO:0008050
